Organism: Mus musculus
Source: miEAA, miRWalk GO mature

microRNAs (1):
- mmu-miR-17-5p

microRNA set: GO0032391 photoreceptor connecting cilium
